Organism: Homo sapiens
Source: Enrichr library Rummagene transcription factors
Set type: gene sets mined from supplementary tables of open-access papers
Resource: https://rummagene.com/

Genes (159):
ADD1, AFDN, AGGF1, AGPAT3, AGRN, AKT1, ALDH6A1, ALPL, ANLN, ANXA2, ANXA2P2, AP2S1, ARHGAP12, ARHGDIA, ARL6IP4, ATP13A3, ATP6V1H, BHLHE40, BLOC1S1, BLVRA, CA11, CCNB1IP1, CDH15, CDK5R1, CDK8,
CDK9, CEP290, CGRRF1, CHFR, CHST7, CITED2, CLDN11, CLDN15, COG2, COL4A6, CRKL, CRYZL1, CTSA, DAZAP1, DDC, DDX18, DIDO1, DUSP1, DUSP22, DYNC1LI1, DYRK2, EEF1G, EIF4G2, EIF4H, ELF2,
ENO1, ENTPD6, EPS8L1, EXOSC7, FBXO5, FKBP10, FLNA, GAK, GLS, GNAS, GPBP1L1, GPC4, GPM6B, GTF2H1, HBP1, HES1, HIF1A, HNRNPD, HS2ST1, HSF1, HSPA9, HSPB1, IMP4, KLK8, KMT5A,
KPNA3, KSR1, LAPTM4A, LRPAP1, LRPPRC, LRRC24, MAP4K5, MAPKAPK3, MAX, MDM2, MRPS34, MRS2, MTPAP, NAA30, NAB2, NAMPT, NCBP1, NEK1, NFATC1, NPPB, OCIAD1, OCLN, ORMDL1, OTUD4, PAFAH1B1,
PALLD, PDIA2, PHF19, PIP4K2B, PKM, PLK2, PLS3, PPAT, PTGR2, PTPRB, RBFOX2, RBM15B, RBM34, ROCK2, RTN4, RYK, S100A10, SAR1A, SCHIP1, SDF4, SEC13, SEC31A, SEMA4B, SFXN4, SH3KBP1,
SLC25A1, SLC45A3, SLC50A1, SMAD1, SMAD3, SNX17, SNX18, SNX2, SREK1, TAF6L, TCF25, TFDP1, TFDP3, THOP1, TM9SF3, TP53INP2, TSGA13, TTC3, TUBB3, TXNIP, U2AF2, UBE2J1, UBE2J2, UBR5, UCKL1,
UNC13D, UTP4, VARS1, VEGFA, WDR33, YTHDF1, ZC3H15, ZCCHC8, ZFYVE27

Set: PMC3445581-pone.0043239.s005.xlsx-CTCF-HIFF-Gene Symbol CTCF
Study: PMC3445581
